GO term: positive regulation of telomere maintenance via telomere lengthening
Species: Rattus norvegicus
Database: Gene Ontology annotations
Description: Any process that activates or increases the frequency, rate or extent of telomere maintenance via telomere lengthening.
Identifier: GO:1904358
Synonyms: up regulation of telomere maintenance via telomere lengthening; up-regulation of telomere maintenance via telomere lengthening; upregulation of telomere maintenance via telomere lengthening
Parent terms: is a positive regulation of telomere maintenance; is a regulation of telomere maintenance via telomere lengthening
Regulates: positively regulates telomere maintenance via telomere lengthening
Child terms with annotated genes: positive regulation of telomere maintenance via telomerase (23)
Aspect: biological process
Evidence codes: IDA direct assay; IEA electronic annotation; ISO sequence orthology

Genes annotated directly (6):
- Atm (ATM serine/threonine kinase): involved in, IEA; ISO
- Hnrnpa2b1 (heterogeneous nuclear ribonucleoprotein A2/B1): involved in, IDA PMID:23184978
- Rtel1 (regulator of telomere elongation helicase 1): involved in, IEA; ISO
- Dhx36 (DEAH-box helicase 36): involved in, IEA; ISO
- Tnks (tankyrase): involved in, ISO
- Naf1 (nuclear assembly factor 1 ribonucleoprotein): acts upstream of, ISO

Further genes annotated to more specific terms (20):
- Atr (ATR checkpoint kinase)
- Cct2 (chaperonin containing TCP1 subunit 2)
- Cct3 (chaperonin containing TCP1 subunit 3)
- Cct4 (chaperonin containing TCP1 subunit 4)
- Cct5 (chaperonin containing TCP1 subunit 5)
- Cct6a (chaperonin containing TCP1 subunit 6A)
- Cct7 (chaperonin containing TCP1 subunit 7)
- Cct8 (chaperonin containing TCP1 subunit 8)
- Ctnnb1 (catenin beta 1)
- Dkc1 (dyskerin pseudouridine synthase 1)
- Fbxo4 (F-box protein 4)
- Gch1 (GTP cyclohydrolase 1)
- Hnrnpa1 (heterogeneous nuclear ribonucleoprotein A1)
- Hnrnpd (heterogeneous nuclear ribonucleoprotein D)
- Parn (poly(A)-specific ribonuclease)
- Pot1 (protection of telomeres 1)
- Ptges3 (prostaglandin E synthase 3)
- Tcp1 (t-complex 1)
- Terc (telomerase RNA component)
- Wrap53 (WD repeat containing, antisense to TP53)
